Organism: Drosophila melanogaster
Source: Alliance of Genome Resources disease annotations
Evidence codes: IEA electronic annotation

Associated genes (2):
- Sodh1 (Sorbitol dehydrogenase 1): implicated, CEC (P{TRiP.HMS01028}unspecified|P{TRiP.HMC03582}unspecified) PMID:32367058 | implicated via orthology, IEA based on SORD (Hsa)
- Sodh2 (Sorbitol dehydrogenase 2): implicated, CEC (P{TRiP.HMS01028}unspecified|P{TRiP.HMC03582}unspecified) PMID:32367058; CEC (Mi{ET1}Sord2<MB01265>) PMID:32367058 | implicated via orthology, IEA based on SORD (Hsa)

Disease: autosomal recessive distal hereditary motor neuronopathy 8
An autosomal recessive distal hereditary motor neuronopathy characterized by onset of distal muscle weakness mainly affecting the lower limbs and resulting in difficulty walking and that has material basis in homozygous or compound heterozygous mutation in the SORD gene on chromosome 15q21.
Identifier: DOID:0081427
Synonyms: distal hereditary motor neuropathy, autosomal recessive 8; HMNR8; sorbitol dehydrogenase deficiency; sorbitol dehydrogenase deficiency with peripheral neuropathy; SORDD
Parent terms: is a autosomal recessive distal hereditary motor neuronopathy; is a Inherited Peripheral Neuropathy
